# ewsr1

Organism: Homo sapiens
Source: Harmonizome dataset GeneRIF Biological Term Annotations
Set type: biological term
Association: gene-biological term associations from literature-supported statements describing functions of genes
Measurement: association by literature curation

EWS RNA-binding protein 1. This gene encodes a multifunctional protein that is involved in various cellular processes, including gene expression, cell signaling, and RNA processing and transport. The protein includes an N-terminal transcriptional activation domain and a C-terminal RNA-binding domain. Chromosomal translocations between this gene and various genes encoding transcription factors result in the production of chimeric proteins that are involved in tumorigenesis. These chimeric proteins usually consist of the N-terminal transcriptional activation domain of this protein fused to the C-terminal DNA-binding domain of the transcription factor protein. Mutations in this gene, specifically a t(11;22)(q24;q12) translocation, are known to cause Ewing sarcoma as well as neuroectodermal and various other tumors. Alternative splicing of this gene results in multiple transcript variants. Related pseudogenes have been identified on chromosomes 1 and 14. [provided by RefSeq, Jul 2009] (NCBI Entrez Gene Database, 2130)

Genes (13):
- EWSR1 (EWS RNA binding protein 1)
- SMARCA5 (SNF2 related chromatin remodeling ATPase 5)
- ZNF384 (zinc finger protein 384)
- RHBDD3 (rhomboid domain containing 3)
- FSHMD1A (facioscapulohumeral muscular dystrophy 1A)
- NR4A3 (nuclear receptor subfamily 4 group A member 3)
- DDIT3 (DNA damage inducible transcript 3)
- TAF15 (TATA-box binding protein associated factor 15)
- CREB3L1 (cAMP responsive element binding protein 3 like 1)
- FLI1 (Fli-1 proto-oncogene, ETS transcription factor)
- ATF1 (activating transcription factor 1)
- DUX4L1 (double homeobox 4 like 1 (pseudogene))
- FUS (FUS DNA/RNA binding protein)
